Phenotype: one point five fold arrest emb
Species: Caenorhabditis elegans
Database: WormBase phenotype annotations
Description: Cessation of development that normally occurs in C. elegans 420-460 min after the first embryonic cleavage at 20C, the stage between the comma and 2-fold embryo.
Identifier: WBPhenotype:0000368
Parent terms: is a early elongation arrest

Genes whose perturbation gives this phenotype (14):
- aph-1 (Gamma-secretase subunit aph-1): (RNAi) WBPaper00056424
- aps-1 (AP complex subunit sigma): (RNAi) WBPaper00056424
- arx-3 (Actin-related protein 2/3 complex subunit): (RNAi) WBPaper00056424
- dsh-2 (DiSHevelled related): (RNAi) WBPaper00056424
- gapr-1 (Rho-GAP domain-containing protein): (RNAi) WBPaper00056424
- gex-2 (Cytoplasmic FMR1-interacting protein homolog): (RNAi) WBPaper00056424
- hmr-1 (Cadherin-related hmr-1): (RNAi) WBPaper00056424
- homt-1 (Alpha N-terminal protein methyltransferase 1): (RNAi) WBPaper00004615
- let-19 (Mediator of RNA polymerase II transcription subunit 13): (RNAi) WBPaper00056424
- let-413 (PDZ domain-containing protein;Protein Scribble homolog let-413): (RNAi) WBPaper00056424
- lin-26 (Transcription factor lin-26): (RNAi) WBPaper00056424
- mel-11 (cGMP-dependent protein kinase interacting domain-containing protein): (RNAi) WBPaper00003517
- mom-2 (Protein mom-2): (RNAi) WBPaper00056424
- pha-4 (Defective pharyngeal development protein 4): (RNAi) WBPaper00056424
